Organism: Caenorhabditis elegans
Source: Gene Ontology annotations
Aspect: cellular component
Evidence codes: IBA biological aspect of ancestor; IDA direct assay

Genes annotated directly (4):
- unc-5 (Netrin receptor unc-5): located in, IDA PMID:25371370
- C34F6.10 (Fibronectin type-III domain-containing protein): is active in, IBA
- let-92 (Serine/threonine-protein phosphatase 2A catalytic subunit): located in, IDA PMID:20392746
- unc-40 (Netrin receptor unc-40): is active in, IBA | located in, IDA PMID:25371370

GO term: axonal growth cone
The migrating motile tip of a growing nerve cell axon.
Identifier: GO:0044295
Synonyms: axon growth cone
Parent terms: is a growth cone
